# galactomannan binding

Organism: Mus musculus
Source: Gene Ontology annotations
Aspect: molecular function
Evidence codes: IEA electronic annotation; ISO sequence orthology

Binding to galactomannan.

Genes annotated directly (1):
- Sftpd (surfactant associated protein D): enables, IEA; ISO

Identifier: GO:2001072
Parent terms: is a heteropolysaccharide binding
